microRNA set: GO0043065 positive regulation of apoptotic process
Species: Homo sapiens
Database: miEAA, miRWalk GO mature

microRNAs (208):
hsa-miR-20a-5p, hsa-miR-221-3p, hsa-miR-32-5p, hsa-miR-15b-5p, hsa-miR-1226-3p, hsa-miR-106b-5p, hsa-miR-181d-5p, hsa-miR-17-5p, hsa-miR-200b-3p, hsa-miR-17-3p, hsa-miR-3144-3p, hsa-miR-125b-5p, hsa-let-7d-5p, hsa-miR-21-5p, hsa-miR-1-3p, hsa-miR-203a-3p, hsa-miR-34c-5p, hsa-miR-532-3p, hsa-miR-196b-5p, hsa-miR-22-5p, hsa-miR-449a, hsa-miR-34b-3p, hsa-miR-1908-5p, hsa-miR-142-3p, hsa-miR-296-5p,
hsa-miR-181c-5p, hsa-miR-148b-3p, hsa-miR-324-3p, hsa-miR-93-5p, hsa-miR-93-3p, hsa-miR-19b-3p, hsa-miR-331-3p, hsa-miR-29b-3p, hsa-miR-339-5p, hsa-miR-449b-5p, hsa-miR-324-5p, hsa-miR-18a-5p, hsa-miR-127-3p, hsa-miR-143-3p, hsa-miR-10a-5p, hsa-miR-1260b, hsa-miR-494-3p, hsa-miR-330-5p, hsa-miR-24-3p, hsa-miR-650, hsa-let-7b-5p, hsa-miR-877-5p, hsa-miR-485-5p, hsa-let-7g-5p, hsa-miR-424-5p,
hsa-miR-374a-5p, hsa-miR-122-5p, hsa-miR-1285-3p, hsa-miR-182-5p, hsa-miR-30a-5p, hsa-miR-100-5p, hsa-miR-342-3p, hsa-miR-155-5p, hsa-miR-9-5p, hsa-miR-141-3p, hsa-miR-1229-3p, hsa-let-7c-5p, hsa-miR-223-3p, hsa-miR-335-5p, hsa-miR-484, hsa-miR-99a-5p, hsa-miR-200c-3p, hsa-miR-192-5p, hsa-let-7e, hsa-miR-342-5p, hsa-let-7g, hsa-miR-210-3p, hsa-miR-130b-5p, hsa-miR-135b-5p, hsa-miR-760,
hsa-miR-3934-5p, hsa-miR-146b-5p, hsa-miR-320a-3p, hsa-miR-338-3p, hsa-miR-520h, hsa-miR-615-3p, hsa-miR-550a-3p, hsa-miR-370-3p, hsa-miR-652-3p, hsa-miR-320b, hsa-miR-214-3p, hsa-miR-16-2-3p, hsa-miR-380-5p, hsa-miR-28-5p, hsa-miR-22-3p, hsa-miR-766-3p, hsa-miR-769-5p, hsa-miR-34a-5p, hsa-miR-125a-3p, hsa-miR-326, hsa-miR-130b-3p, hsa-miR-19a-3p, hsa-miR-877-3p, hsa-miR-10b-5p, hsa-miR-421,
hsa-miR-222-3p, hsa-miR-182-3p, hsa-miR-30c-5p, hsa-miR-708-5p, hsa-miR-18a-3p, hsa-miR-181a-5p, hsa-miR-378a-5p, hsa-miR-433-3p, hsa-miR-708-3p, hsa-miR-218-5p, hsa-miR-30c-2-3p, hsa-miR-129-2-3p, hsa-let-7a-5p, hsa-miR-423-3p, hsa-miR-217-5p, hsa-miR-193b-3p, hsa-miR-132-3p, hsa-miR-106a-5p, hsa-miR-186-5p, hsa-miR-9-3p, hsa-miR-197-3p, hsa-miR-205-5p, hsa-miR-204-5p, hsa-miR-27a-3p, hsa-miR-101-5p,
hsa-miR-374b-5p, hsa-let-7b, hsa-miR-96-5p, hsa-miR-328-3p, hsa-miR-215-5p, hsa-miR-25-3p, hsa-miR-449c-5p, hsa-miR-181b-5p, hsa-miR-185-5p, hsa-miR-196a-5p, hsa-miR-423-5p, hsa-miR-145-5p, hsa-miR-7-5p, hsa-miR-373-3p, hsa-miR-504-5p, hsa-miR-29a-3p, hsa-miR-191-5p, hsa-miR-151a-5p, hsa-miR-211-5p, hsa-miR-148a-3p, hsa-miR-92b-3p, hsa-miR-183-5p, hsa-miR-146a-5p, hsa-miR-628-3p, hsa-miR-124-3p,
hsa-mir-186, hsa-miR-377-3p, hsa-miR-769-3p, hsa-miR-15a-5p, hsa-miR-16-5p, hsa-miR-20a-3p, hsa-miR-425-5p, hsa-miR-195-5p, hsa-miR-149-5p, hsa-miR-454-3p, hsa-miR-629-3p, hsa-miR-135a-5p, hsa-miR-216a-5p, hsa-let-7f-5p, hsa-miR-200a-3p, hsa-miR-26b-5p, hsa-let-7e-5p, hsa-miR-193a-5p, hsa-let-7i, hsa-miR-330-3p, hsa-miR-125a-5p, hsa-miR-505-5p, hsa-let-7c, hsa-miR-103a-3p, hsa-miR-26a-5p,
hsa-miR-940, hsa-miR-296-3p, hsa-miR-429, hsa-let-7f-2-3p, hsa-miR-98-5p, hsa-miR-199a-5p, hsa-miR-605-5p, hsa-miR-130a-3p, hsa-miR-608, hsa-miR-23b-3p, hsa-let-7i-5p, hsa-miR-378a-3p, hsa-miR-128-3p, hsa-miR-365a-3p, hsa-miR-150-5p, hsa-miR-510-5p, hsa-miR-612, hsa-miR-140-5p, hsa-miR-744-5p, hsa-miR-137-3p, hsa-miR-375-3p, hsa-miR-340-5p, hsa-miR-138-5p, hsa-miR-505-3p, hsa-miR-320c,
hsa-miR-451a, hsa-miR-101-3p, hsa-miR-1180-3p, hsa-miR-92a-3p, hsa-miR-30b-5p, hsa-miR-30d-5p, hsa-miR-129-5p, hsa-miR-30a-3p
